# histone H3K4 monomethyltransferase activity

Organism: Rattus norvegicus
Source: Gene Ontology annotations
Aspect: molecular function
Evidence codes: IBA biological aspect of ancestor; IEA electronic annotation; ISO sequence orthology

Catalysis of the reaction: L-lysyl4-[histone H3] + S-adenosyl-L-methionine = H+ + N6-methyl-L-lysyl4-[histone H3] + S-adenosyl-L-homocysteine. This reaction is the addition of a single methyl group to the unmethylated lysine residue at position 4 of histone H3, producing histone H3K4me.

Genes annotated directly (1):
- Kmt2d (lysine methyltransferase 2D): enables, IEA; IBA; ISO

Genes annotated directly: enables, IEA; ISO (7):
- Kmt2a (lysine methyltransferase 2A)
- Kmt2b (lysine methyltransferase 2B)
- Kmt2c (lysine methyltransferase 2C)
- Setd1a (SET domain containing 1A, histone lysine methyltransferase)
- Setd1b (SET domain containing 1B, histone lysine methyltransferase)
- Setd4 (SET domain containing 4)
- Setd7 (SET domain containing 7, histone lysine methyltransferase)

Identifier: GO:0140945
Synonyms: histone H3K4 monomethylase activity; histone lysine N-monomethyltransferase activity (H3-K4 specific)
Parent terms: is a histone H3K4 methyltransferase activity
